microRNA set: cell projection morphogenesis (GO:0048858)
Species: Homo sapiens
Database: miEAA, GO Annotations indirect mature

microRNAs (17):
hsa-miR-4722-5p, hsa-miR-193b-3p, hsa-miR-26b-5p, hsa-miR-8087, hsa-miR-6849-5p, hsa-miR-155-5p, hsa-miR-873-5p, hsa-miR-548g-3p, hsa-miR-92a-3p, hsa-miR-7161-5p, hsa-miR-6124, hsa-miR-548av-3p, hsa-miR-3691-5p, hsa-miR-548u, hsa-miR-4433b-3p, hsa-miR-1286, hsa-miR-3681-5p
